Phenotype: Elevated circulating succinylacetone concentration
Species: Homo sapiens
Database: Human Phenotype Ontology gene annotations
Description: The concentration of succinylacetone in the blood circulation is above the upper limit of normal.
Identifier: HP:6001410
Synonyms: Succinylacetone high in blood
Parent terms: is a Abnormal circulating carboxylic acid concentration

Genes with this phenotype in their diseases (1):
- FAH (fumarylacetoacetate hydrolase): tyrosinemia type I (OMIM:276700, 1/1)
